Transcription factor: ZNF606 (zinc finger protein 606)
Species: Homo sapiens
Database: ChEA3 tissue library, brain
Content: genes co-expressed with the factor in samples of this tissue

Co-expressed genes (300):
ZNF22, NUP155, PPIL4, PAICSP6, RPS3AP42, SEPTIN14P4, RP11-436M15.1, TBL1XR1, PELI2, METTL15P3, WTAP, ARHGAP12, HNRNPH1, GLCCI1, CTSC, ZNF271P, POU5F2, GLYATL1P2, AC005105.2, BICC1, RP1-305G21.1, FOXP2, RP11-20I20.1, RPL23AP30, RPS20P5,
DUSP11, TLK1, G6PC1, RP11-136C24.1, ATP5MGP6, PTPRG, GJE1, LIMS3, TPH2, MAPK6, PIAS1, PHIP, TECRL, HS2ST1, PAPOLG, PTBP2, ALG10B, ZNF107, SOX11, FAM47E, PAIP1, LCOR, ALG6, SRSF6, ARL17B,
GLYATL1, CSNK1A1, ORC4, FAM117B, RSPRY1, DSN1, ABRA, KCNMB3, NHSL1, SAMD3, NKX2-6, TBC1D15, RIMKLB, RPSAP41, POGZ, HTN1, BOD1L1, RFX3, TMEM263, HMGB1P17, RP11-33B1.1, XPO1, N4BP2, AC108938.5, DPPA5P2,
PRPF19P1, CAPZA2, PON2, HMGCS1, ANKRD10, C1QTNF6, UTS2B, EPPIN, LRRC40, WNK3, HP1BP3, REG3G, CLK1, ABCC9, KLHL28, ZNF571, ETNK1, PDS5B, RP11-401N16.2, RP5-1049N15.2, RDH16, TSC22D2, DOCK7, ZFX, UGGT2,
MGAT4EP, ZNF532, TMEM33, REV3L, GCSAML, VPS54, LRRTM4, ZNF451, ARHGAP15, ANKRD20A19P, KCNE4, RP11-678L1.1, OR4A14P, PGAP1, DNAJB7, GLYATL1P1, NXNL2, NBAS, ANP32E, NLGN1, SYCP1, ZMYM2, TCF4, CTSLP8, ZNF778,
EPM2AIP1, SDR9C7, LINC02898, DDX3Y, CTD-2554C21.2, LCLAT1, PAPOLA, ARF4, RP11-407P18.1, BLNK, MDM4, PCMTD1, STRN3, PPP6R3, RP11-325O24.1, THUMPD1, TIGD1, OPHN1, RP11-153M7.3, ARID2, ZNF292, CLDN12, CFAP69, GPBP1, RALGAPA2,
SALL3, PCMTD2, SLX4IP, RP11-697N18.3, MED13, PRDM14, CYSLTR2, GNAI3, NEK4, ADAMTS9, DPYSL2, SLC22A16, ZNF300P1, RP11-753E22.3, ZNF638, BNIP3L, NBPF8, WAPL, ATP5PBP2, RIF1, BAZ2B, PPIP5K2, ZNF286A, TPMTP2, SLC22A25,
TMEM182, KMT2E, SKIL, RP11-504P24.3, MARCHF6, AKR1B15, TOB1, FNBP1L, NAA25, GADL1, USP34, HNRNPA1P10, RANBP17, B4GALT4, MYNN, ITGB8, ARF6, RP5-875O13.6, ZSCAN30, ACTR6, TP53INP1, CLN5, TRIM59, AC074367.1, SEC22B,
STMN1, WSB1, BZW1, RO60, SLFN12L, SEPTIN14, EIF4E, PTEN, UHRF2, C4BPB, RP11-124L9.2, ZNF518A, TGFBR1, UBA6, SAR1A, C1orf167, PAXBP1, DCUN1D1, TOP2B, NFU1P2, HLTF, FSIP2, C3orf49, TRA2A, LRRC49,
EBLN2, AGO3, GSG1, CYSLTR1, CHD9, RP11-386I23.1, ASTN2, CHIT1, TEX35, UGT2B15, MAP1B, AL023806.1, TENT2, ADRB3, PPP1CB, NECTIN4, SHISAL2A, SRSF3, ADH4, PARP15, BCL11A, FBXO24, PCDHA4, ZFP28, PTP4A1P6,
SNRPGP10, TTC3, FOXG1, SCART1, LDHAL6CP, ZNF518B, RP11-749H20.3, SYNE2, CEP170, TRIM51JP, ALPK1, CTD-2521M24.10, SLC38A1, POTEC, SET, CASP14, SUCO, KANSL1, DDX3X, SPATA6L, SPINK7, TCAF2, NUDT16L2P, MORC4, SUCLG2P4,
EYS, RASEF, HELB, CNGB1, ZNF12, HCAR1, CTCFL, RP11-203I2.2, ZC3H11D, ESF1, SNRPE, RP11-293A21.2, AEBP2, RP11-453N18.1, IQCF3, KANSL1L, PTPN2P1, SPDYE16, KIR3DX1, WDHD1, RP11-409K20.7, NF1P7, CELP, MLLT10, SSBP2
